# usp7

Organism: Homo sapiens
Source: Harmonizome dataset GeneRIF Biological Term Annotations
Set type: biological term
Association: gene-biological term associations from literature-supported statements describing functions of genes
Measurement: association by literature curation

ubiquitin specific peptidase 7 (herpes virus-associated).  (NCBI Entrez Gene Database, 7874)

Genes (29):
CDKN2A, CHFR, CTNNB1, DAXX, DNMT1, H2BC26, IKBKG, KAT5, MARCHF7, MCM5, MCM7, MCMBP, MDM2, MDM4, NMRAL1, PML, RING1, RNF220, TP53, TPP1, TSPYL5, UBE2E1, UHRF1, USP11, USP7,
USP9X, UVSSA, VCP, XPC
